ZNF165 (zinc finger protein 165)
Homo sapiens, ChEA3 tissue library, osteoblast

Content: genes co-expressed with the factor in samples of this tissue

Co-expressed genes (300):
LGALSL, DSTNP2, CRIP1, TMEM169, SYCP2, STK17A, NKAIN1, RP11-178C3.1, FCF1P2, HTRA3, GUCY2C, SYNDIG1, DOK6, CYP27C1, ZNF30, OTUD7A, XYLT1, FGFR3, TDO2, TRIM60P18, SLC35G1, PLXNA4, TAF1A, ALDOB, POPDC3,
KIAA0319, EN1, COX4I1P2, PRR5L, CENPBD1P, S100A4, AC112198.1, NUP210P3, PLA2G4A, ELAC1, VAPB, NQO1, NTRK2, ITGA9, SGCD, PNMA1, ZNF501, KLF6, UNC5D, GAS2, GZMK, ID4, CFAP90, SPDYE17, BPGM,
KRT8P12, PLBD1, OSGEPL1, IVNS1ABP, SPESP1, EIF1, CTD-2124B8.2, SLC7A11, RPSAP41, VSTM4, RAB28, ARL6, HEY2, TEX36, ALG8, PTGER4, XK, C10orf88, RADIL, ABRAXAS2, BNIP3P17, SLC9A2, C5orf58, LAMB3, UBE2K,
PABIR1, NKRF, POPDC1, AC006116.27, TFCP2, LMO2, BMAL1, ZNF180, ZIC1, TYW1B, FAM27B, SLC10A5, PDE8A, MYO5B, ACOT12, SPSB4, SEC22C, TIGD4, RP11-565J7.1, TALDO1, SMTNL2, ABHD10, ZBED8L, ALKBH8, PAQR5,
CTD-3018O17.5, TRMT5, CDH12P2, ABCB10, RP11-154D6.2, TPPP3, RP11-91P24.1, IFT56, KDM8, YWHAZ, NUFIP1, PPP2R1B, GPATCH11, NDUFAF4P3, CTA-253N17.1, KRT86, PUM2, SACM1L, BCDIN3D, CDC37P1, OVOL1, RP3-468K18.7, MTERF3, OR9A3P, NME5,
GAREM1, THAP2, PPTC7, FBXO7, BEND5, METTL4, ZBTB2, RP11-835E18.4, ATP11A, RAB7B, MTMR6, USP14, RP11-266L9.6, RWDD4, TRMT1L, SLC36A4, ELN, RPLP1P6, DLX5, HSPB2, DLAT, SPCS2, FGF18, RHOBTB2, CNKSR2,
NUDT10, CHRD, NIPA2, RAB14, ZNF830, EXO5, GUCY1B1, RRAGA, ARMCX6, OLFML2A, RP11-452K12.6, DNAJC25, SLC15A4, EIF3EP1, SCML2P2, RFESD, RIPK4, KRCC1, PIR, MAPK8IP1, STMP1, LCMT1, THAP9, SMCO4, YWHAG,
LAMP5, DSTN, RP13-512J5.1, ENTPD2, FNDC1, PTP4A3, JADE3, TMEM109, KPNA3, GPR37, COMMD3-BMI1, RP2, RP11-490K7.4, RMI1, RP11-674E16.1, PIGM, SLITRK6, CHMP1B, TRMT10A, MORF4L1, TTYH2, PIH1D2, DCLRE1A, TAC1, HNRNPA1P47,
WDR88, TUBGCP3, BRF2, C6orf136, TSPAN15, PIWIL4, SDC2, IFNA20P, EYA2, SNX25P1, MYL6P1, RP11-366M4.12, RP11-479O9.3, AZIN1, CHPT1, PRDX1, THAP1, EMP1, PPP3R1, DCAF12, NPM1P13, GNAL, C11orf87, ICAM3, EMP3,
ANXA1, PPP1R8, ALCAM, EBAG9, RP11-187C18.3, NFATC2, RP4-657E11.10, PREP, RDH8, SELENOI, MMUT, ZNF592, PTHLH, PRPS1P2, RP13-346H10.2, FNDC10, RP11-419L20.2, KRT87P, RP5-1028K7.3, RP11-70F11.2, DCAF4L1, REEP1, CHUK, ZNF271P, RP11-1084J3.3,
CAB39L, DDX1, ARL2BP, ADSS2, KCNE2, TMEM128, TTC4, MTNAP1, CCIN, ZNF223, RP11-121C6.4, SDHDP6, RP11-111K18.1, BMS1P16, MEAF6, NKAPL, ZSCAN12P1, ST6GALNAC2, KAZN, RPL23AP7, ENPEP, POLR3F, PDE3A, GRIK1, CTD-2021K4.1,
RP11-146E23.2, KCNJ12, PLXNA2, MYL12BP1, JAG1, MRM2, DMTN, RTN4IP1, ZFP1, CEP15, IL18R1, XKR8, CCDC47, DNAJB9, COL14A1, RP11-266L9.3, ZBTB6, TMEM167A, ARHGAP21, ABHD13, GTF2IP22, GNPNAT1, RP11-443P15.2, CUZD1, RP11-723O4.3
